establishment of protein localization to plasma membrane
Canis lupus familiaris, Gene Ontology annotations

The directed movement of a protein to a specific location in a plasma membrane.

Identifier: GO:0061951
Parent terms: is a establishment of protein localization to membrane
Child terms with annotated genes: Golgi to plasma membrane protein transport (21); endosome to plasma membrane protein transport (16); protein transport from ciliary membrane to plasma membrane (1)
Aspect: biological process
Evidence codes: IEA electronic annotation

Genes annotated directly (2):
- GORASP2 (golgi reassembly stacking protein 2): involved in, IEA
- NECTIN3 (nectin cell adhesion molecule 3): involved in, IEA

Further genes annotated to more specific terms (38):
A0A8I3MNU4, ANK3, ARFRP1, ARHGAP44, ATP6AP1, BLZF1, ERBIN, GGA1, GGA2, GGA3, GOLGA7, GOLPH3, GOLPH3L, GRIP1, GRIP2, GRIPAP1, LRRC1, LRRC7, NSF, OPTN, PHAF1, PREPL, RAB10, RAB11A, RAB11FIP3,
RAB26, RAB31, RAB7A, RILPL2, SCRIB, SNAP23, SORL1, SRPRB, SYS1, TAX1BP3, TRARG1, VAMP5, VPS35
